Organism: Rattus norvegicus
Source: Gene Ontology annotations
Aspect: biological process
Evidence codes: IEA electronic annotation; IEP expression pattern; ISO sequence orthology; ISS sequence or structural similarity

Genes annotated directly (8):
- Fgfr2 (fibroblast growth factor receptor 2): involved in, IEP PMID:7803853
- Bmp4 (bone morphogenetic protein 4): acts upstream of or within, ISO
- Inhba (inhibin subunit beta A): acts upstream of or within, ISO
- Kdm6a (lysine demethylase 6A): acts upstream of or within, ISO
- Itga2 (integrin subunit alpha 2): involved in, IEA; ISO
- Kdm6b (lysine demethylase 6B): involved in, IEA; ISO
- Hmga2 (high mobility group AT-hook 2): involved in, ISS; IEA; ISO
- Itgb3 (integrin subunit beta 3): involved in, IEA; ISO

Genes annotated directly: involved in, ISO (5):
Itgb1, Itga8, Itgb4, Itga3, Mir145

Further genes annotated to more specific terms (13):
- Taf10 (TATA-box binding protein associated factor 10)
- Foxf1 (forkhead box F1)
- Pax2 (paired box 2)
- Six2 (SIX homeobox 2)
- Eya1 (EYA transcriptional coactivator and phosphatase 1)
- Wnt3a (Wnt family member 3A)
- Tal1 (TAL bHLH transcription factor 1, erythroid differentiation factor)
- Hoxa11 (homeobox A11)
- Pou5f1 (POU class 5 homeobox 1)
- Nodal (nodal growth differentiation factor)
- Smad1 (SMAD family member 1)
- Foxc2 (forkhead box C2)
- Nanog (Nanog homeobox)

GO term: mesodermal cell differentiation
The process in which a relatively unspecialized cell acquires the specialized features of a mesoderm cell.
Identifier: GO:0048333
Synonyms: mesoderm cell differentiation
Parent terms: is a cell differentiation; part of mesoderm formation
Child terms with annotated genes: mesodermal cell fate commitment (11); axial mesodermal cell differentiation (1); paraxial mesodermal cell differentiation (2); lateral mesodermal cell differentiation (2); intermediate mesodermal cell differentiation (1); hemangioblast cell differentiation (1)
